# CAPSAICIN

Organism: Homo sapiens
Source: Probes & Drugs

Targets (31):
- ADORA3 (adenosine A3 receptor): biochemical pActivity 4.57
- ALDH1A1 (aldehyde dehydrogenase 1 family member A1): biochemical pActivity 4.65
- ALOX15 (arachidonate 15-lipoxygenase): biochemical pActivity 4.5
- ALOX5 (arachidonate 5-lipoxygenase): biochemical pActivity 4.25
- CFTR (CF transmembrane conductance regulator): potentiator
- CYP1A2 (cytochrome P450 family 1 subfamily A member 2): cellular pActivity 5.52
- CYP3A4 (cytochrome P450 family 3 subfamily A member 4): biochemical pActivity 5.6
- DRD3 (dopamine receptor D3): biochemical pActivity 7.64
- HSD17B10 (hydroxysteroid 17-beta dehydrogenase 10): biochemical pActivity 4.45
- HTR2C (5-hydroxytryptamine receptor 2C): biochemical pActivity 4.7
- KCNA1 (potassium voltage-gated channel subfamily A member 1): blocker; biochemical pActivity 4.54
- KCNA2 (potassium voltage-gated channel subfamily A member 2): blocker; biochemical pActivity 4.4
- KCNA7 (potassium voltage-gated channel subfamily A member 7): blocker; biochemical pActivity 4.6
- KCNC1 (potassium voltage-gated channel subfamily C member 1): blocker
- KDM1A (lysine demethylase 1A): biochemical pActivity 6.22
- KMT2A (lysine methyltransferase 2A): biochemical pActivity 4.4
- LMNA (lamin A/C): biochemical pActivity 4.45
- MAPK1 (mitogen-activated protein kinase 1): biochemical pActivity 4.5
- MAPT (microtubule associated protein tau): biochemical pActivity 4.75
- MEN1 (menin 1): biochemical pActivity 4.4
- MT-ND1 (mitochondrially encoded NADH dehydrogenase 1): biochemical pActivity 4.28
- NR1I2 (nuclear receptor subfamily 1 group I member 2): biochemical pActivity 4.94
- PHB2 (prohibitin 2): modulator
- PTGS1 (prostaglandin-endoperoxide synthase 1): biochemical pActivity 5.42; cellular pActivity 5.81
- PTGS2 (prostaglandin-endoperoxide synthase 2): biochemical pActivity 5.5
- RORC (RAR related orphan receptor C): biochemical pActivity 4.45
- TRPM8 (transient receptor potential cation channel subfamily M member 8): biochemical pActivity 6.0; cellular pActivity 4.55
- TRPV1 (transient receptor potential cation channel subfamily V member 1): biochemical pActivity 6.52
- TRPV2 (transient receptor potential cation channel subfamily V member 2): biochemical pActivity 6.52
- TRPV4 (transient receptor potential cation channel subfamily V member 4): biochemical pActivity 6.52
- YARS1 (tyrosyl-tRNA synthetase 1): biochemical pActivity 4.38
